GO term: positive regulation of triglyceride biosynthetic process
Species: Drosophila melanogaster
Database: Gene Ontology annotations
Description: Any process that increases the rate, frequency, or extent of triglyceride biosynthesis. Triglyceride biosynthesis is the collection of chemical reactions and pathways resulting in the formation of triglyceride, any triester of glycerol.
Identifier: GO:0010867
Synonyms: positive regulation of triacylglycerol biosynthetic process
Parent terms: is a regulation of triglyceride biosynthetic process; is a positive regulation of lipid biosynthetic process; is a positive regulation of triglyceride metabolic process
Regulates: positively regulates triglyceride biosynthetic process
Aspect: biological process
Evidence codes: ISS sequence or structural similarity

Genes annotated directly (2):
- Cnep1r2 (CTD nuclear envelope phosphatase 1 regulatory subunit 2): involved in, ISS
- Dd (Dullard): involved in, ISS
